MUM2
Saccharomyces cerevisiae, YeastEnrichr library PPI Hubs BioGRID 2018

Set type: interaction partners of the named gene

Genes (119):
- STB2 (Stb2p)
- BDF1 (chromatin-binding protein BDF1)
- OKP1 (Okp1p)
- VAM7 (Vam7p)
- HSE1 (ESCRT-0 subunit protein HSE1)
- GYP5 (GTPase-activating protein GYP5)
- SPC25 (kinetochore-associated Ndc80 complex subunit SPC25)
- SAC3 (Sac3p)
- MUM2 (Mum2p)
- ACF4 (Acf4p)
- COY1 (CCAAT displacement transcription factor COY1)
- ATG14 (Atg14p)
- CDC3 (septin CDC3)
- VPS20 (ESCRT-III subunit protein VPS20)
- TDA11 (Tda11p)
- SPO14 (phospholipase D)
- PGD1 (Pgd1p)
- CSA1 (Csa1p)
- DHH1 (DExD/H-box ATP-dependent RNA helicase DHH1)
- BUL2 (ubiquitin-ubiquitin ligase BUL2)
- CHM7 (phosphatidic acid-binding protein CHM7)
- UTP13 (U3 snoRNA-associated protein UTP13)
- GIM5 (Gim5p)
- VAM6 (Vam6p)
- EXO70 (GTP-Rho binding exocyst subunit EXO70)
- YPL216W (uncharacterized protein)
- ATP7 (F1F0 ATP synthase subunit d)
- SNX41 (Snx41p)
- SEC10 (exocyst subunit SEC10)
- SNF7 (ESCRT-III subunit protein SNF7)
- YGR130C (uncharacterized protein)
- VTS1 (Vts1p)
- EBS1 (Ebs1p)
- MAD1 (coiled-coil domain-containing protein MAD1)
- MSH1 (mismatch repair ATPase MSH1)
- RXT2 (Rxt2p)
- WHI3 (mRNA-binding protein WHI3)
- OM45 (Om45p)
- SHE9 (She9p)
- ARR1 (Arr1p)
- SSE1 (adenyl-nucleotide exchange factor SSE1)
- ULP1 (SUMO protease ULP1)
- KIP1 (Kip1p)
- VPS52 (Vps52p)
- KEL2 (Kel2p)
- FRT2 (Frt2p)
- VMA5 (H(+)-transporting V1 sector ATPase subunit C)
- HOB2 (Hob2p)
- YAP6 (Yap6p)
- RPT4 (proteasome regulatory particle base subunit RPT4)
- DYN1 (dynein heavy chain)
- RRN7 (Rrn7p)
- RPN1 (proteasome regulatory particle base subunit RPN1)
- SAE3 (Sae3p)
- VPS13 (membrane morphogenesis protein VPS13)
- PAC1 (Pac1p)
- PSP1 (Psp1p)
- BIL1 (Bil1p)
- NCA2 (Nca2p)
- IVY1 (Ivy1p)
- REF2 (RNA-processing protein REF2)
- CRM1 (exportin CRM1)
- IME4 (mRNA (N6-adenosine)-methyltransferase)
- SRN2 (ESCRT-I subunit protein SRN2)
- VFA1 (Vfa1p)
- MRPL50 (mitochondrial 54S ribosomal protein bL9m MRPL50)
- NUP188 (Nup188p)
- DSC3 (Dsc3p)
- NDC80 (kinetochore-associated Ndc80 complex subunit NDC80)
- KEL1 (Kel1p)
- NOT5 (CCR4-NOT core subunit NOT5)
- KRE28 (Kre28p)
- TSC11 (TORC2 complex subunit TSC11)
- NKP2 (Nkp2p)
- LAA1 (AP-1 complex accessory protein LAA1)
- SBP1 (Sbp1p)
- NTR2 (Ntr2p)
- STE50 (Ste50p)
- CTR9 (Ctr9p)
- NOP14 (snoRNA-binding rRNA-processing protein NOP14)
- HDA2 (Hda2p)
- CCM1 (Ccm1p)
- NUP57 (FG-nucleoporin NUP57)
- SPC110 (Spc110p)
- SCC2 (cohesin-loading factor complex subunit SCC2)
- SPC105 (kinetochore-microtubule binding complex subunit SPC105)
- PRP45 (mRNA splicing protein PRP45)
- EBP2 (Ebp2p)
- LNP1 (Lnp1p)
- VAB2 (Vab2p)
- LRS4 (Lrs4p)
- YTA6 (putative AAA family ATPase YTA6)
- SKN7 (kinase-regulated stress-responsive transcription factor SKN7)
- VPS64 (Vps64p)
- CCR4 (CCR4-NOT core exoribonuclease subunit CCR4)
- SGF29 (Sgf29p)
- KAR4 (Kar4p)
- CMR1 (Cmr1p)
- MPT5 (Mpt5p)
- VIR1 (Vir1p)
- CEP3 (Cep3p)
- GTA1 (Gta1p)
- EXO84 (exocyst subunit EXO84)
- RTF1 (RNA polymerase-associated protein)
- ECM11 (Ecm11p)
- BLS1 (Bls1p)
- MPS2 (Mps2p)
- IQG1 (Iqg1p)
- MRP4 (mitochondrial 37S ribosomal protein uS2m MRP4)
- TOP2 (DNA topoisomerase 2)
- BIT61 (Bit61p)
- ISU1 (iron-binding protein ISU1)
- SPP1 (Spp1p)
- MDM1 (Mdm1p)
- RPA190 (DNA-directed RNA polymerase I core subunit RPA190)
- BDF2 (Bdf2p)
- YLR031W (uncharacterized protein)
- GIM3 (tubulin-binding prefolding complex subunit GIM3)
- COG2 (Golgi transport complex subunit COG2)
